angiogenesis involved in wound healing
Xenopus tropicalis, Gene Ontology annotations

Blood vessel formation when new vessels emerge from the proliferation of pre-existing blood vessels and contribute to the series of events that restore integrity to a damaged tissue, following an injury.

Identifier: GO:0060055
Parent terms: is a angiogenesis; part of wound healing
Aspect: biological process
Evidence codes: IBA biological aspect of ancestor

Genes annotated directly (2):
- hpse (heparanase): involved in, IBA
- prcp (prolylcarboxypeptidase): involved in, IBA
